Organism: Homo sapiens
Source: DisGeNET, all sources
Class: Disease or Syndrome

Score 0.1 to 0.3 (1):
CDKN2A

Score below 0.1, mostly text-mined (55):
- H3P10 (H3 histone pseudogene 10)
- TP53 (tumor protein p53)
- AR (androgen receptor)
- GSTM1 (glutathione S-transferase mu 1)
- GSTT1 (glutathione S-transferase theta 1)
- MTHFR (methylenetetrahydrofolate reductase)
- REG3A (regenerating family member 3 alpha)
- STAT3 (signal transducer and activator of transcription 3)
- SEC62 (SEC62 preprotein translocation factor)
- VEGFA (vascular endothelial growth factor A)
- TP63 (tumor protein p63)
- PDAP1 (PDGFA associated protein 1)
- IS1 (Adolescent idiopathic scoliosis)
- ACP3 (acid phosphatase 3)
- BCL2 (BCL2 apoptosis regulator)
- BMI1 (BMI1 proto-oncogene, polycomb ring finger)
- CA9 (carbonic anhydrase 9)
- CDC6 (cell division cycle 6)
- ERBB2 (erb-b2 receptor tyrosine kinase 2)
- ESR1 (estrogen receptor 1)
- GSTM2 (glutathione S-transferase mu 2)
- HLA-DQB1 (major histocompatibility complex, class II, DQ beta 1)
- HLA-DRB1 (major histocompatibility complex, class II, DR beta 1)
- IL10 (interleukin 10)
- KCNH1 (potassium voltage-gated channel subfamily H member 1)
- KCNMA1 (potassium calcium-activated channel subfamily M alpha 1)
- KRT19 (keratin 19)
- MCM5 (minichromosome maintenance complex component 5)
- POU4F3 (POU class 4 homeobox 3)
- PTEN (phosphatase and tensin homolog)
- PTGER3 (prostaglandin E receptor 3)
- RB1 (RB transcriptional corepressor 1)
- RP9 (RP9 pre-mRNA splicing factor)
- RPS19 (ribosomal protein S19)
- TGFB1 (transforming growth factor beta 1)
- VIM (vimentin)
- VIP (vasoactive intestinal peptide)
- ASAP2 (ArfGAP with SH3 domain, ankyrin repeat and PH domain 2)
- CCNA1 (cyclin A1)
- PLAA (phospholipase A2 activating protein)
- MRPS30 (mitochondrial ribosomal protein S30)
- PAPOLA (poly(A) polymerase alpha)
- PRDX3 (peroxiredoxin 3)
- TUSC2 (tumor suppressor 2, mitochondrial calcium regulator)
- EPB41L3 (erythrocyte membrane protein band 4.1 like 3)
- LPIN1 (lipin 1)
- MTREX (Mtr4 exosome RNA helicase)
- PART1 (prostate androgen-regulated transcript 1)
- HPGDS (hematopoietic prostaglandin D synthase)
- ASAP1 (ArfGAP with SH3 domain, ankyrin repeat and PH domain 1)
- METTL9 (methyltransferase 9, His-X-His N1(pi)-histidine)
- MTPAP (mitochondrial poly(A) polymerase)
- IMP3 (IMP U3 small nucleolar ribonucleoprotein 3)
- RBM45 (RNA binding motif protein 45)
- MIR551B (microRNA 551b)

Disease: Cervical dysplasia
UMLS: C0007868
